GO term: negative regulation of cellular response to vascular endothelial growth factor stimulus
Species: Bos taurus
Database: Gene Ontology annotations
Description: Any process that stops, prevents or reduces the frequency, rate or extent of cellular response to vascular endothelial growth factor stimulus.
Identifier: GO:1902548
Synonyms: down regulation of cellular response to vascular endothelial growth factor; down regulation of cellular response to vascular endothelial growth factor stimulus; down regulation of cellular response to VEGF; down-regulation of cellular response to vascular endothelial growth factor; down-regulation of cellular response to vascular endothelial growth factor stimulus; down-regulation of cellular response to VEGF
Parent terms: is a negative regulation of cellular response to growth factor stimulus; is a regulation of cellular response to vascular endothelial growth factor stimulus
Regulates: negatively regulates cellular response to vascular endothelial growth factor stimulus
Child terms with annotated genes: negative regulation of vascular endothelial growth factor signaling pathway (7)
Aspect: biological process
Evidence codes: IEA electronic annotation

Genes annotated directly (2):
- ATP2B4 (ATPase plasma membrane Ca2+ transporting 4): involved in, IEA
- ADAMTS12 (ADAM metallopeptidase with thrombospondin type 1 motif 12): involved in, IEA

Further genes annotated to more specific terms (7):
ANGPT1, CADM4, DAB2IP, EMILIN1, HRG, PIK3CB, SPRY2
